Organism: Homo sapiens
Source: miEAA, miRPathDB GO Biological process mature

microRNAs (1):
hsa-miR-7160-3p

microRNA set: lactate transmembrane transport
